monoacylglycerol lipase activity
Mus musculus, Gene Ontology annotations

Catalysis of the reaction: a monoacylglycerol + H2O = a fatty acid + glycerol + H+.

Identifier: GO:0047372
Parent terms: is a lipase activity; is a carboxylic ester hydrolase activity
Aspect: molecular function
Evidence codes: EXP inferred from experiment; IBA biological aspect of ancestor; IDA direct assay; IEA electronic annotation; IMP mutant phenotype; ISO sequence orthology; ISS sequence or structural similarity

Genes annotated directly (14):
- Abhd12 (abhydrolase domain containing 12): enables, IDA PMID:18096503; IDA PMID:23297193; IDA PMID:30237167; IEA; 1 more
- Abhd15 (abhydrolase domain containing 15): enables, IBA
- Abhd16a (abhydrolase domain containing 16A): enables, IDA (has input 15-deoxy-Delta(12,14)-prostaglandin J2; part of prostaglandin catabolic process; part of monoacylglycerol catabolic process; has input 1-monolinolein) PMID:25290914; IDA PMID:25290914; IEA; ISS; 2 more
- Abhd16b (abhydrolase domain containing 16B): enables, IBA; IEA
- Abhd2 (abhydrolase domain containing 2): enables, IEA; ISS; IBA; ISO
- Abhd3 (abhydrolase domain containing 3): enables, IBA
- Abhd6 (abhydrolase domain containing 6): enables, IDA PMID:18096503; IDA PMID:20657592; IMP PMID:20657592; EXP PMID:24095738; 4 more
- Dagla (diacylglycerol lipase, alpha): enables, IMP PMID:20147530
- Daglb (diacylglycerol lipase, beta): enables, IMP PMID:20147530
- Faah (fatty acid amide hydrolase): enables, IMP PMID:20657592; ISS; ISO; IEA
- Lipc (lipase C, hepatic type): enables, ISO
- Lipe (lipase E, hormone sensitive type): enables, IDA PMID:21454566; IEA; ISO
- Mgll (monoglyceride lipase): enables, IDA PMID:18096503; IDA PMID:20554061; IMP PMID:20729846; IMP (part of triglyceride catabolic process) PMID:21454566; 4 more
- Pnliprp2 (pancreatic lipase-related protein 2): enables, ISS; IEA; ISO

Genes annotated directly: enables, IEA (5):
- Ces1g (carboxylesterase 1G)
- Ddhd2 (DDHD domain containing 2)
- Ephx1 (epoxide hydrolase 1, microsomal)
- Plb1 (phospholipase B1)
- Pnpla6 (patatin-like phospholipase domain containing 6)
